# GOBP_REGULATION_OF_BLOOD_VESSEL_BRANCHING

Organism: Homo sapiens
Source: MSigDB 2026.2.Hs, GO biological process

regulation of blood vessel branching

Members (7):
- ABL1 (ABL proto-oncogene 1, non-receptor tyrosine kinase)
- SIRT6 (sirtuin 6)
- CTNND1 (catenin delta 1)
- FGF2 (fibroblast growth factor 2)
- VEGFA (vascular endothelial growth factor A)
- CTNNB1 (catenin beta 1)
- MDK (midkine)

Exact source: GO:1905553
